animal organ regeneration
Mus musculus, miEAA, miRPathDB GO Biological process mature

microRNAs (12):
mmu-miR-135a-5p mmu-miR-135b-5p mmu-miR-23a-3p mmu-miR-23b-3p mmu-miR-34a-5p mmu-miR-34c-5p mmu-miR-449a-5p mmu-miR-449b mmu-miR-449c-5p mmu-miR-511-5p mmu-miR-532-5p mmu-miR-582-5p
